# microcephaly, growth deficiency, seizures, and brain malformations

Organism: Homo sapiens
Source: Alliance of Genome Resources disease annotations
Evidence codes: IAGP association of genotype and phenotype

A syndrome that is characterized by intrauterine growth retardation, postnatal growth deficiency with severe microcephaly, and poor or absent psychomotor development, and that has material basis in homozygous mutation in the WDR4 gene on chromosome 21q22.

Associated genes (1):
- WDR4 (WDR4 tRNA N7-guanosine methyltransferase non-catalytic subunit): implicated, IAGP

Identifier: DOID:0081051
Synonyms: MIGSB
Parent terms: is a microcephaly; is a epilepsy; is a syndrome; is a Growth Disorders; is a Nervous System Malformations
